# peripheral nervous system neoplasm

Organism: Xenopus laevis
Source: Alliance of Genome Resources disease annotations
Evidence codes: IEA electronic annotation

A nervous system cancer that is located in the peripheral nervous system.

Associated genes (6):
- hgf.L (hepatocyte growth factor L homeolog): marker via orthology, IEA based on HGF (Hsa)
- hgf.S (hepatocyte growth factor S homeolog): marker via orthology, IEA based on HGF (Hsa)
- met.L (MET proto-oncogene, receptor tyrosine kinase L homeolog): marker via orthology, IEA based on MET (Hsa)
- met.S (MET proto-oncogene, receptor tyrosine kinase S homeolog): marker via orthology, IEA based on MET (Hsa)
- pten.L (phosphatase and tensin homolog L homeolog): implicated via orthology, IEA based on PTEN (Hsa)
- pten.S (phosphatase and tensin homolog S homeolog): implicated via orthology, IEA based on PTEN (Hsa)

Further genes annotated to more specific terms (80):
ntrk1.S, arid1b.S, six1.L, alkal2.L, phox2b.L, alox5ap.S, smarcb1.S, kit.L, gdnf.L, alk.L, atad5.S, igf1.S, arid1b.L, scnn1a.S, mycn.L, lztr1.S, atad5.L, snrpe.S, alkal2.S, phox2b.S, hif1a.S, alkal1.S, alk.S, igf1.L, gdnf.S,
alox5ap.L, tp73.S, alkal1.L, cav1.S, serpine1.S, nsd1.L, nf1.L, arid1a.S, bglap.S, vegfa.S, mtfp1.L, pecam1.S, tp73.L, kdr.L, smarcb1.L, mycn.S, hif1a.L, chaf1a.S, kif1b.L, cyp2k4.4.L, kif1b.S, nf2.L, bdnf.L, bdnf.S, six1.S,
scnn1a.L, arid1a.L, mxi1.L, fgfr1.L, kit.S, artn.S, ercc2.L, cdkn1a.S, snrpe.L, vegfa.L, serpine1.L, nodal.S, kdm4b.L, kdr.S, igf1r.S, ntrk1.L, cdkn1a.L, artn.L, cav1.L, pecam1.L, igf1r.L, nkain2.L, nsd1.S, nf2.S, mxi1.S,
nodal.L, nf1.S, fgfr1.S, chaf1a.L, lztr1.L

Identifier: DOID:1192
Synonyms: neoplasm of peripheral nerve; peripheral nerve neoplasm; peripheral nerve neoplasms; Peripheral Nerve Neoplasms, Benign; Peripheral Nerve Neoplasms, Malignant; Peripheral Nerve Neoplastic Infiltration
Parent terms: is a nervous system cancer; is a peripheral nervous system disease; is a Nervous System Neoplasms
Child terms with annotated genes: autonomic nervous system neoplasm (40); cranial nerve malignant neoplasm (4); peripheral nerve sheath neoplasm (16); Nerve Sheath Neoplasms (42)
